NEUROD4 (neuronal differentiation 4)
Homo sapiens, ChEA3 tissue library, colon

Content: genes co-expressed with the factor in samples of this tissue

Co-expressed genes (300):
IGDCC3 NEUROG1 NCAN SPSB4 RHBDL3 FAM181A CRABP1 DPYSL5 CRMP1 GDAP1L1 FNDC5 RCOR2 INA SCRT2 GPC2 SCRT1 NHLH1 SLIT1 DPYSL4 PHF21B CAMKV NSG2 NKAIN1 CELF3 ADGRA1
SEMA5B SOX3 PLPPR3 DCX IGFBPL1 LAMP5 CCDC184 CACNG7 ELAVL3 FGFBP3 STMN2 LRRN1 P2RX3 CNTN2 CHRNA4 GNG3 VANGL2 BTBD17 STMN4 HES5 MAP6 TUBB2B TMEM151B HOXB1 GDF3
TRAPPC13P1 SLC32A1 IGLON5 TUBA1A CELSR2 APC2 TTYH1 RP11-216N14.5 KIF5C TAGLN3 FABP7 NKAIN4 PPP1R17 MEGF10 SEPTIN3 CRB2 TMEM196 PAX6 DCC MAGEL2 IRX1 UNCX BSN ST8SIA2 PCBP4
WNT7A LRRC4B SLC6A5 SYT2 DBX2 TMSB15A MSI1 ACTL6B PCDH8 CNTFR APLP1 PTPRZ1 KIF1A GRIA2 NEUROG2 PAX7 RFX4 KIF5A ARK2C GAP43 NCAM1 MAP2 CTNND2 ATP1A3 SYT4
SDK2 PDZD4 OTP ROBO3 SLC17A6 PAX3 DLL3 MAGED4B GPR50 ASTN1 PIANP DBX1 POU3F3 SALL2 MGAT5B LBX1 MEX3A CRYGC NACAD ELAVL4 ZIC4 SBK1 FBLL1 PTF1A GPR173
BEX1 EFNB3 GSX2 SOX1 MYT1 WNT7B SLITRK1 CRYGFP FIMP1 HOXC10 C6orf118 RAB6B RGS8 DNER ARHGAP33 NES ZIC3 ZNF423 MLLT11 SCUBE2 CRYGEP NUDT10 CRYGD SLC7A3 RGMA
LHX5 POU3F2 RND2 TKTL1 FAM131B NNAT DRD2 CCDC140 GAD2 CERS1 NHLH2 SALL1 CDH20 IRX3 PRSS3P2 BRSK1 POU3F4 KCNC1 SOX2 STOX2 SYT11 PLP1 PNMA8A CENPVL1 RP11-141O19.1
ZIC1 ENO2 TAFA5 FAM219A MAGED4 TLCD3B PRR36 RAB3C DISP3 VSTM2L GPM6B CACNG4 RIMS3 SLITRK2 HRH3 LRRC55 KLHDC8A XKR7 SRRM4 NEFL MSANTD3-TMEFF1 POU4F1 SORCS3 FEZ1 CADM4
LINGO1 EFS ASIC4 SHISA7 ECEL1 TUBB3 NREP LLGL1 RP3-403A15.5 MEIS3 CNIH2 CFC1 SLC1A2 ZDHHC22 CSPG5 GREB1 BRSK2 MAPK8IP2 GDI1 CDH4 PPFIA4 ARNT2 WASF3 EPHB1 DLG4
HDAC6 TFAP2B GAL3ST3 CCDC160 AFF2 HS6ST1 TUBB4A ADD2 GAREM2 SV2A PAK3 MRPL9P1 ANOS1 MAGED1 PTPRS NLGN3 NUDT11 TMEM132B KIF3C PJA1 TMEM185AP1 ZMYM3 NAP1L3 C14orf132 LL0XNC01-240C2.1
FZD10 TTBK1 EPHA3 ST8SIA3 ZBTB12 AC104131.1 KRTAP21-1 KIF21B B4GALNT4 INSM1 SNAP25 NYAP1 RP11-546B8.6 ROBO2 SMOC1 CARMIL3 MTCL3 SEZ6L2 CELSR3 RTL5 KLHL1 PAK5 CDKN1C FAM171A2 TMEFF1
ADCYAP1R1 DNAJB5 CFC1B FGF11 PAX2 CLDN18 CPXM1 CASKIN1 GRM2 NEUROG3 FGD1 DMRTC1B L1CAM SRGAP3 MAGED2 CTSLP4 NPPB LIN28B RP11-344E13.1 OBSL1 ANKRD6 NLGN2 PNMA2 ABAT PCDHB2
